positive regulation of cell fate specification
Caenorhabditis elegans, Gene Ontology annotations

Any process that activates or enables a cell to adopt a specific fate.

Identifier: GO:0042660
Synonyms: up regulation of cell fate specification; up-regulation of cell fate specification; upregulation of cell fate specification
Parent terms: is a positive regulation of cell fate commitment; is a regulation of cell fate specification
Regulates: positively regulates cell fate specification
Child terms with annotated genes: positive regulation of mesodermal cell fate specification (10)
Aspect: biological process
Evidence codes: IMP mutant phenotype

Genes annotated directly (1):
- let-765 (Protein strawberry notch homolog): involved in, IMP PMID:20230814

Further genes annotated to more specific terms (10):
- let-381 (Forkhead box protein F)
- sma-9 (Transcription factor sma-9)
- mab-5 (Homeobox protein mab-5)
- fozi-1 (Formin-homology and zinc finger domains protein 1)
- hlh-1 (Myoblast determination protein 1 homolog)
- sys-1 (Beta-catenin homolog sys-1)
- sem-2 (Transcription factor sem-2)
- lin-39 (Homeobox protein lin-39)
- ceh-20 (Homeobox protein ceh-20)
- lin-12 (lin-12/Notch intracellular domain)
